Organism: Homo sapiens
Source: DisGeNET, all sources
Class: Neoplastic Process

Score below 0.1, mostly text-mined (7):
HMBS, HPRT1, TBP, TP53, UBC, YWHAE, JAZF1

Disease: Stromal sarcoma
UMLS: C1370723
